Organism: Homo sapiens
Source: Harmonizome dataset GeneSigDB Published Gene Signatures
Set type: PubMedID
Association: gene-PubMedID associations by PubMedID of publication reporting gene signature
Measurement: association by data aggregation

Genes (38):
AKT1, AKT2, AKT3, BAD, BCR, BLNK, BTK, CD19, CSK, DAG1, EPHB2, GRB2, ITPKA, ITPKB, LYN, MAP2K1, MAP2K2, MAPK1, NFAT5, NFKB1, NFKB2, NFKBIA, NFKBIB, NFKBIE, NFKBIL1,
PI3, PIK3CA, PIK3CD, PIK3R1, PLCG2, PPP1R13B, RAF1, SERPINA4, SHC1, SOS1, SOS2, SYK, VAV1

Set: 19129520-TableS27
Study: PMID:19129520
Link: http://genesigdb.org/genesigdb/signaturedetail.jsp?signatureId=19129520-TableS27
